# GOBP_MITOCHONDRIAL_GENE_EXPRESSION

Organism: Mus musculus
Source: MSigDB 2026.2.Mm, GO biological process

mitochondrial gene expression

Members (172):
Aars2, Alkbh1, Angel1, Angel2, Aurkaip1, C1qbp, Cdk5rap1, Cfh, Chchd1, Coa3, Dap3, Dars2, Ddx3x, Ears2, Elac2, Fastk, Fastkd1, Fastkd2, Fastkd3, Fastkd5, Foxo3, Gadd45gip1, Gars1, Gatb, Gatc,
Gfm1, Gfm2, Gtpbp3, Hars2, Hsd17b10, Iars2, Kansl1, Kansl3, Kat8, Lars2, Lrpprc, Malsu1, Mettl4, Mettl8, Mpv17l2, Mrpl1, Mrpl10, Mrpl11, Mrpl12, Mrpl13, Mrpl14, Mrpl15, Mrpl16, Mrpl17, Mrpl18,
Mrpl19, Mrpl2, Mrpl20, Mrpl21, Mrpl22, Mrpl23, Mrpl24, Mrpl27, Mrpl28, Mrpl3, Mrpl30, Mrpl32, Mrpl33, Mrpl34, Mrpl35, Mrpl36, Mrpl37, Mrpl38, Mrpl39, Mrpl4, Mrpl40, Mrpl41, Mrpl42, Mrpl43, Mrpl44,
Mrpl45, Mrpl46, Mrpl47, Mrpl48, Mrpl49, Mrpl50, Mrpl51, Mrpl52, Mrpl53, Mrpl54, Mrpl55, Mrpl57, Mrpl58, Mrpl9, Mrps10, Mrps11, Mrps12, Mrps14, Mrps15, Mrps16, Mrps17, Mrps18a, Mrps18b, Mrps18c, Mrps2,
Mrps21, Mrps22, Mrps23, Mrps24, Mrps25, Mrps26, Mrps27, Mrps28, Mrps30, Mrps31, Mrps33, Mrps34, Mrps35, Mrps5, Mrps6, Mrps7, Mrps9, Mrrf, Mterf1a, Mterf1b, Mterf2, Mterf3, Mtg1, Mtg2, Mtif2,
Mtif3, Mto1, Mtpap, Mtres1, Mtrf1, Mtrf1l, Mtrfr, Nfat5, Ngrn, Nsun3, Pnpt1, Polrmt, Prkaa1, Prorp, Ptcd3, Qrsl1, Rars2, Rbfox2, Rmnd1, Rpusd3, Rpusd4, Sars2, Shmt2, Sirt3, Slc25a33,
Slc6a6, Slirp, Supv3l1, Taco1, Tbrg4, Tefm, Tfam, Tfb1m, Tfb2m, Thap11, Trit1, Trmt10c, Trmt5, Trmu, Trnt1, Trub2, Tsfm, Tufm, Twnk, Uqcc2, Wars2, Yars2

Exact source: GO:0140053
